Organism: Homo sapiens
Source: Gene Ontology annotations
Aspect: molecular function
Evidence codes: IDA direct assay; IEA electronic annotation; TAS traceable author statement

Genes annotated directly (2):
- GMPR: enables, IDA PMID:22332716; TAS PMID:9813009; IEA
- GMPR2: enables, IDA PMID:12669231; IDA PMID:22037469; IEA

GO term: GMP reductase activity
Catalysis of the reaction: IMP + NADP+ + NH4 = GMP + 2 H+ + NADPH.
Identifier: GO:0003920
Parent terms: is a oxidoreductase activity, acting on other nitrogenous compounds as donors, with NAD or NADP as acceptor
